hypostomal sclerite
Drosophila melanogaster, Alliance of Genome Resources curated wild-type expression

Part of the pharyngeal sclerite consisting of two lateral bars connected by a bridge (H) across the floor of the atrium, just anterior to the opening of the salivary duct.

Identifier: FBbt:00001849
Synonyms: H-piece
Parent terms: is a sclerite; part of labial segment; part of cephalopharyngeal skeleton

Genes expressed here (1):
- Scr (Sex combs reduced): (embryonic stage 17, immunohistochemistry) PMID:3117618
